# FRK

Organism: Homo sapiens
Source: Harmonizome dataset Pathway Commons Protein-Protein Interactions
Set type: interacting protein
Association: protein-protein associations from low-throughput or high-throughput protein-protein interaction data
Measurement: association by data aggregation

fyn-related Src family tyrosine kinase. The protein encoded by this gene belongs to the TYR family of protein kinases. This tyrosine kinase is a nuclear protein and may function during G1 and S phase of the cell cycle and suppress growth. [provided by RefSeq, Jul 2008] (NCBI Entrez Gene Database, 2444)

Genes (46):
- ABI1 (abl interactor 1)
- ABL1 (ABL proto-oncogene 1, non-receptor tyrosine kinase)
- ABL2 (ABL proto-oncogene 2, non-receptor tyrosine kinase)
- ACVR1 (activin A receptor type 1)
- ACVR2A (activin A receptor type 2A)
- ACVR2B (activin A receptor type 2B)
- ATM (ATM serine/threonine kinase)
- AURKA (aurora kinase A)
- BNIP2 (BCL2 interacting protein 2)
- BRAF (B-Raf proto-oncogene, serine/threonine kinase)
- CSK (C-terminal Src kinase)
- EPHA2 (EPH receptor A2)
- EPHA7 (EPH receptor A7)
- EPHB2 (EPH receptor B2)
- EPHB4 (EPH receptor B4)
- FER (FER tyrosine kinase)
- FYN (FYN proto-oncogene, Src family tyrosine kinase)
- GAK (cyclin G associated kinase)
- HNF4A (hepatocyte nuclear factor 4 alpha)
- HSP90AA1 (heat shock protein 90 alpha family class A member 1)
- HSP90AB1 (heat shock protein 90 alpha family class B member 1)
- KHDRBS1 (KH RNA binding domain containing, signal transduction associated 1)
- LYN (LYN proto-oncogene, Src family tyrosine kinase)
- MAPK1 (mitogen-activated protein kinase 1)
- MAPK14 (mitogen-activated protein kinase 14)
- MAPK8 (mitogen-activated protein kinase 8)
- MAPK9 (mitogen-activated protein kinase 9)
- MTOR (mechanistic target of rapamycin kinase)
- PIP4K2C (phosphatidylinositol-5-phosphate 4-kinase type 2 gamma)
- PRKAA1 (protein kinase AMP-activated catalytic subunit alpha 1)
- PRKDC (protein kinase, DNA-activated, catalytic subunit)
- PTEN (phosphatase and tensin homolog)
- PTK6 (protein tyrosine kinase 6)
- RAC1 (Rac family small GTPase 1)
- RB1 (RB transcriptional corepressor 1)
- RIPK2 (receptor interacting serine/threonine kinase 2)
- SF3B4 (splicing factor 3b subunit 4)
- SNCA (synuclein alpha)
- STAT3 (signal transducer and activator of transcription 3)
- STK16 (serine/threonine kinase 16)
- TEC (tec protein tyrosine kinase)
- TGFBR1 (transforming growth factor beta receptor 1)
- TNK1 (tyrosine kinase non receptor 1)
- TNS2 (tensin 2)
- ULK3 (unc-51 like kinase 3)
- YES1 (YES proto-oncogene 1, Src family tyrosine kinase)

Link: http://www.ncbi.nlm.nih.gov/gene/2444
